Organism: Rattus norvegicus
Source: Reactome, Enrichment Map gene sets
Note: members projected from human orthologs

Genes (244):
Rplp2, mt-Atp6, mt-Nd4l, Mrps23, Rpl11, Rps18, Mrps6, Rps26, Eif2s3, Rpl30, Eif2s1, Rpl15, Eif3m, Mrpl9, Ndufab1, AC132020.1, Mrps18c, Mrps11, Rps27a, Rps11, mt-Nd5, Eif4h, Mrpl32, LOC120097744, Mrrf,
Mrps18a, Eif3e, Mrps30, Mrpl42, Rpl13, Ppa2, Rps3a, Mrpl46, Eif3g, Srp72, Rps4x-ps13, Gadd45gip1, Rpl10, Mrpl36, Rpl28, Mrps27, Ppa1, Mrps9, Rpl22, Mrpl54, Rpl32, ENSRNOG00000068086, Mrpl41, Rpl39, Mrps33,
Mrpl21, Rpl24, Mrpl55, Eif3b, Rps3, LOC134480579, Rpl13a, Mrpl49, Rps15a, Mrps21, Rps6, Malsu1, mt-Co2, Eef1a1, Rps20, Eif5, Rplp0, Rplp1, Mrps34, Mrps26, Rpl12l2, Rpsa, Mrpl13, Mrpl14, Rpl18a,
Mrps28, Mrpl1, Rps29, Mrpl38, Mrpl4, Mrpl28, Apeh, Rps25, Mrps5, Mrpl11, mt-Co3, Rpl3, Eif3a, Eif4a2, Kgd4, Mrpl12, Rpl14, Mrpl39, Mrpl30, Rpl29, Mrps15, Mrpl48, Rps5, mt-Nd1, Eif4e,
Rpl7a, Rpl36a, Rps28, Eif3i, Mrpl15, Pabpc1, Rps26-ps13, Mrps2, Srp14, Rpl18, Rpl4, Rps9, Rps2, Rpl19, Eif5b, Rps7, Eef1d, Eif3f, Rpl27al3, Rps4x, Rpl9l2, Mrps16, AABR07029195.1, Mrpl43, Srp9,
Rpl31, Rps8, Mrpl37, Mrpl10, Mtrf1l, Rpl39l1, Eif3l, Eif2s2, Rpl8, Mrpl58, Rpl34, Mrpl18, Srp19, Eif2b3, Eif3c, Mrps18b, Chchd1, Mrpl20, Mrpl51, Eif3k, Eif2b2, Oxa1l, Mrps12, Ubbl1, Ptcd3,
Rpl5, Mief1, Rpl38, Gfm2, Mrps25, Eif4ebp1, Rpl35al8, Rps17, AABR07060610.1, Mrpl22, Mrpl2, Eif2b5, Rpl23, mt-Nd6, Rpl17, Rpl27a, Eif2b4, Rpl23al1, Rpl35, LOC100910714, Eef2, Rps15, Mrps35, Rps27l, Rpl10l,
Gfm1, Rps27, Mrpl50, Mrpl16, Mrpl57, Rpl7, Fau, Rpl22l1, Rps14, Mrpl17, Mrps17, Mrpl33, mt-Cytb, Eef1g, Mrps24, Mrpl3, Mrps22, Mrpl19, Mtrf1, Mrpl40, Rpl12, Mrps14, Rps24, Rps16, Dap3,
Srp68, Mrpl35, Rpl9, Mrps10, Rpl6, Eif1a, Mrpl47, Rps10, mt-Co1, Rps21, mt-Nd2, Eif2b1, mt-Atp8, Rpl36l3, Eif4a1, Mrps31, Mrpl45, Eef1b2, mt-Nd3, Mrpl44, Rps19, Eif3h, Eral1, Rpl3l, Rps12l8,
Mrpl27, Srp54a, Rps23, Mrpl23, Mrps7, Mrpl34, Rpl26, Eif3d, Rpl12-ps2, Eif4g1, Mrpl24, mt-Nd4, Rpl10a, Rpl36al1, LOC120093247, Rps13, Rpl37, Rpl27, Eif3j

Pathway: Translation
Identifier: R-RNO-72766.1
